# gammopathy

Organism: Homo sapiens
Source: Harmonizome dataset GeneRIF Biological Term Annotations
Set type: biological term
Association: gene-biological term associations from literature-supported statements describing functions of genes
Measurement: association by literature curation

Genes (21):
- MYD88 (MYD88 innate immune signal transduction adaptor)
- KLRK1 (killer cell lectin like receptor K1)
- SOCS1 (suppressor of cytokine signaling 1)
- TANK (TRAF family member associated NFKB activator)
- ULK4 (unc-51 like kinase 4)
- KIT (KIT proto-oncogene, receptor tyrosine kinase)
- SDC1 (syndecan 1)
- FCGR3A (Fc gamma receptor IIIa)
- MYC (MYC proto-oncogene, bHLH transcription factor)
- HLA-G (major histocompatibility complex, class I, G)
- MIR203A (microRNA 203a)
- EPOR (erythropoietin receptor)
- TERF1 (telomeric repeat binding factor 1)
- PPP2R2B (protein phosphatase 2 regulatory subunit Bbeta)
- IL6 (interleukin 6)
- DKK1 (dickkopf Wnt signaling pathway inhibitor 1)
- CCL3 (C-C motif chemokine ligand 3)
- RASSF1 (Ras association domain family member 1)
- CDKN1B (cyclin dependent kinase inhibitor 1B)
- TERF2 (telomeric repeat binding factor 2)
- STOML2 (stomatin like 2)
